Organism: Mus musculus
Source: MSigDB 2026.2.Mm, GO biological process

Members (32):
Adipor1, Bcl3, Cav1, Cish, Clec12b, Dab1, Gbp7, Ggnbp2, Hgs, Hmga2, Leprot, Neurod1, Nf2, Parp14, Pias1, Pias2, Pias3, Pias4, Pibf1, Pparg, Ptpn2, Ptprc, Ptprd, Ptprt, Sac3d1,
Sh2b3, Socs1, Socs2, Socs3, Tbx1, Traf3ip1, Vhl

Gene set: GOBP_NEGATIVE_REGULATION_OF_RECEPTOR_SIGNALING_PATHWAY_VIA_STAT
negative regulation of receptor signaling pathway via STAT
Exact source: GO:1904893
